# folic acid metabolic process

Organism: Xenopus tropicalis
Source: Gene Ontology annotations
Aspect: biological process
Evidence codes: IBA biological aspect of ancestor; IEA electronic annotation

The chemical reactions and pathways involving folic acid, pteroylglutamic acid. Folic acid is widely distributed as a member of the vitamin B complex and is essential for the synthesis of purine and pyrimidines.

Genes annotated directly (2):
- dhfr (dihydrofolate reductase): involved in, IBA
- mthfd1 (methylenetetrahydrofolate dehydrogenase (NADP+ dependent) 1, methenyltetrahydrofolate cyclohydrolase, formyltetrahydrofolate synthetase): acts upstream of or within, IEA

Identifier: GO:0046655
Synonyms: folate metabolic process; folate metabolism; folic acid metabolism; vitamin B9 metabolic process; vitamin B9 metabolism; vitamin M metabolic process
Parent terms: is a folic acid-containing compound metabolic process; is a dicarboxylic acid metabolic process
